Curated Gene Ontology annotations of one organism
Evidence codes: EXP inferred from experiment; IDA direct assay; ISS sequence or structural similarity

periplasmic space (cellular component, GO:0042597)
- Bamb_6123 (Solute-binding protein Bamb_6123): located in, ISS

L-tryptophan catabolic process (biological process, GO:0006569)
- kynA (Tryptophan 2,3-dioxygenase): involved in, ISS
- kynB (Kynurenine formamidase): involved in, ISS

glycerol metabolic process (biological process, GO:0006071)
- glpK (Glycerol kinase): involved in, ISS

4-hydroxyproline epimerase activity (molecular function, GO:0047580)
- Bamb_3550 (4-hydroxyproline 2-epimerase): enables, EXP PMID:24980702

D-arabinonolactonase activity (molecular function, GO:0047815)
- Bamb_1224 (L-fucono-1,5-lactonase): enables, EXP PMID:23214453

L-tryptophan 2,3-dioxygenase activity (molecular function, GO:0004833)
- kynA: enables, ISS

arylformamidase activity (molecular function, GO:0004061)
- kynB: enables, ISS

glycerol kinase activity (molecular function, GO:0004370)
- glpK: enables, ISS

heme binding (molecular function, GO:0020037)
- kynA: enables, ISS

protein homodimerization activity (molecular function, GO:0042803)
- hemF (Oxygen-dependent coproporphyrinogen-III oxidase): enables, ISS

trans-L-3-hydroxyproline dehydratase activity (molecular function, GO:0050346)
- Bamb_3769 (Trans-3-hydroxy-L-proline dehydratase): enables, IDA PMID:24980702

transaldolase activity (molecular function, GO:0004801)
- tal (Transaldolase): enables, ISS

Organism: Burkholderia ambifaria AMMD
